# SL422

Organism: Homo sapiens
Source: Probes & Drugs

Targets (11):
- MMP14 (matrix metallopeptidase 14): biochemical pActivity 7.03
- MMP8 (matrix metallopeptidase 8): inhibitor; biochemical pActivity 9.3
- MMP1 (matrix metallopeptidase 1): biochemical pActivity 8.52
- MMP2 (matrix metallopeptidase 2): biochemical pActivity 8.96
- MMP3 (matrix metallopeptidase 3): biochemical pActivity 7.85
- MMP13 (matrix metallopeptidase 13): inhibitor; biochemical pActivity 9.35
- MMP9 (matrix metallopeptidase 9): inhibitor; biochemical pActivity 9.05
- MMP15 (matrix metallopeptidase 15): inhibitor; biochemical pActivity 7.7
- MMP16 (matrix metallopeptidase 16): inhibitor; biochemical pActivity 7.46
- ADAM17 (ADAM metallopeptidase domain 17): biochemical pActivity 6.66
- MMP7 (matrix metallopeptidase 7): inhibitor; biochemical pActivity 9.1
